Organism: Homo sapiens
Source: Harmonizome dataset HMDB Metabolites of Enzymes
Set type: metabolite
Association: protein-metabolite associations by manual literature curation
Measurement: association by literature curation

Genes (23):
- CYP1A2 (cytochrome P450 family 1 subfamily A member 2)
- MTHFR (methylenetetrahydrofolate reductase)
- NQO1 (NAD(P)H quinone dehydrogenase 1)
- CYP1A1 (cytochrome P450 family 1 subfamily A member 1)
- CYP2E1 (cytochrome P450 family 2 subfamily E member 1)
- BGLAP (bone gamma-carboxyglutamate protein)
- PROC (protein C, inactivator of coagulation factors Va and VIIIa)
- F9 (coagulation factor IX)
- GGCX (gamma-glutamyl carboxylase)
- NDOR1 (NADPH dependent diflavin oxidoreductase 1)
- CYP2A6 (cytochrome P450 family 2 subfamily A member 6)
- XDH (xanthine dehydrogenase)
- NQO2 (N-ribosyldihydronicotinamide:quinone dehydrogenase 2)
- VKORC1L1 (vitamin K epoxide reductase complex subunit 1L1)
- F7 (coagulation factor VII)
- PROS1 (protein S)
- AOX1 (aldehyde oxidase 1)
- DHRS4 (dehydrogenase/reductase 4)
- F10 (coagulation factor X)
- VKORC1 (vitamin K epoxide reductase complex subunit 1)
- PROZ (protein Z, vitamin K dependent plasma glycoprotein)
- ACVR1 (activin A receptor type 1)
- POR (cytochrome p450 oxidoreductase)

Set: Menadione
A naphthoquinone having a methyl substituent at the 2-position. (Chemical Entities of Biological Interest Ontology, CHEBI_28869)
Link: http://www.hmdb.ca/metabolites/HMDB01892
